Transcription factor: ZNF471 (zinc finger protein 471)
Species: Homo sapiens
Database: ChEA3 tissue library, urinary
Content: genes co-expressed with the factor in samples of this tissue

Co-expressed genes (300):
FAM228B, MTRFR, UNC80, FGF13, SLC22A25, STK33, CFAP69, CYB5R4, GADL1, EFCAB3, INTU, LCLAT1, ERVW-1, ZSCAN30, CCDC125, C4BPB, ATP9B, CCDC144A, KYNU, RDH16, ALG11, AC008072.1, CCDC169, CCDC122, ZC3H11D,
FRK, SPTLC3, EPPIN, SRD5A1, FBXO15, KCNV1, ADAMTSL3, AL023806.1, CAPS2, SCART1, KLRD1, NEGR1, SHISA9, ADAM32, ZNF670-ZNF695, EFCAB6, AP002962.1, CCDC90B, IGFL4, CCDC30, TCAF2, MYLK3, RP1-76C18.1, EFHC1, INO80C,
NXNL2, STK3, AKR1B15, TEX9, CYB5R5, FAM241A, SLFN12L, HTN1, ZDHHC15, TMEM212, ABCC9, KIAA1328, KPNA5, TPH2, SULT1B1, ASB3, POTEC, WDPCP, RP11-455G16.1, RASEF, NOPCHAP1, MYORG, SHC4, ODF2L, DDHD1,
ZNF480, PRDM7, B4GALNT2, ASTN2, GSTO2, SZT2, HTRA4, PCDHA4, MIPOL1, POU5F2, ALPK1, OLA1P3, RP11-749H20.3, ATP10B, SPINK9, CYP46A1, HTN3, PARP15, TTC7B, ZNF37A, TRAPPC3L, TECRL, SPATA6L, REXO1L1P, LINC02898,
ANKRD20A19P, C12orf60, KIAA2012, TMEM182, KCNE4, RPAP2, WTIP, RP11-47I22.4, GALR1, RP11-536C10.3, RP11-308D16.2, TIGD1, CECR7, NEDD4, RPL3L, REDIC1, OPHN1, PATE4, CMSS1, PGM5P2, TMC2, STK31, RP11-10O17.1, LCN15, TPRXL,
TOGARAM2, RP11-124L9.2, PPP5D1P, NFX1, APOL4, C8orf34, ARHGEF9, ZNF280D, ARHGAP15, CDKL5, ZNF519, RP11-484L7.2, MRPS5, SSBP2, FSIP2, HLA-DQA1, CYP3A5, ZNF493, ZNF429, CSMD3, WHAMMP3, PUS7L, MAB21L3, CTD-2554C21.2, UTS2B,
LDHAL6CP, TBC1D8B, ZNF780A, PGBD2, ZNF37BP, CSPG4P12, VNN3P, WHAMMP2, PEAK1, PPIP5K2, NAV3, CLN5, ZNF562, ABCA9, ZNF470, FAM47E, DYNAP, PRDM5, UGGT2, ZNF200, RGSL1, EYS, ACSF3, TBC1D29P, AMN1,
WFDC1, USP33, WDR87, HELB, ST8SIA1, PDE6A, FAM186A, DPY19L2P2, TTC34, BCAS3, C12orf76, IQCF3, CTD-2311M21.2, CTCFL, FER, AC073333.1, HNRNPA1P54, RP5-1000K24.2, EFCAB5, ASB4, NWD1, TCTN1, USP17L11, ACOT11, USP6,
CCDC83, RP11-74M13.4, FAM135B, KCNB1, GLIPR1L2, GOLGA6L22, CHRM5, FTO, POC1B, SLC22A20P, GRAMD4P3, ZNF333, MED9, RP11-402K9.1, ROCK1P1, ZNF611, RP11-9J18.1, CSMD2, SDCCAG8, CNGB1, SUCLG2P4, AC079355.1, ZNF585A, ZNF788P, CDC27P1,
NAPG, FNTA, RNASEL, CRYBB2P1, NOX5, RP11-432M8.5, SPATA31B1P, DNAH9, ZNF426, RP5-1063M23.3, PRNT, RP11-169L17.3, DNAJC10, GYG2P1, KLF8, CSTPP1, RP11-726G1.1, TBCK, ADCY2, RP11-216M21.1, ZAN, TEX35, MGAT4C, EFCAB12, ABCC12,
COL28A1, GOLGA2P5, LSAMP, HLA-L, GPR137C, SPATA31D1, MROH7, TFPI, REL, AGBL1, CYSLTR1, GOLGA8R, GPR26, CHMP1B2P, RP11-153M7.3, ZNF571, TBC1D3P5, TRIM4, FCRL5, CA5B, B3GAT1, ADGB, SCN10A, C4orf50, ATXN3,
SPATA31D5P, KIF6, SFT2D2, SOD2, CFAP54, DNAH3, RP11-460G11.2, TBC1D32, SULT1C5P, DELEC1, C4orf36, RYR3, GDPD4, ALG9, POU2AF1, LHFPL5, PSG11, SERPINA10, SEC14L5, POFUT3, DLEU1, RP11-15J10.8, CCDC144NL, CRACR2A, RP11-453N18.1
